prednisone
Homo sapiens, Probes & Drugs

Targets (9):
- ALDH1A1 (aldehyde dehydrogenase 1 family member A1): biochemical pActivity 5.0
- HIF1A (hypoxia inducible factor 1 subunit alpha): biochemical pActivity 4.45
- HSD17B10 (hydroxysteroid 17-beta dehydrogenase 10): biochemical pActivity 4.8
- KMT2A (lysine methyltransferase 2A): biochemical pActivity 4.75
- MEN1 (menin 1): biochemical pActivity 4.75
- NR3C1 (nuclear receptor subfamily 3 group C member 1): agonist; biochemical pActivity 6.28; cellular pActivity 6.28; drug target
- PGR (progesterone receptor): biochemical pActivity 4.63
- RORC (RAR related orphan receptor C): biochemical pActivity 5.45
- SLC29A1 (solute carrier family 29 member 1 (Augustine blood group)): biochemical pActivity 4.67
